# polr1d

Organism: Danio rerio
Source: FishEnrichr library WikiPathways 2018
Set type: genes taking part in a curated pathway

Genes (44):
rnf216 ripk1l csnk2a2b tnfaip3 psmd1 tnip2 mcm5 casp2 dap sumo1 psmc2 nr2c2 tnip1 rel ube2d2 traip mtif2 rnf25 ddx3xa gab1 polr1c psmc3 casp8 chuk smarcc2
ktn1 papola psmd7 psmd6 smarce1 trpc4apa psmd3 fadd smarcb1a casp7 capn3a elp1 cflara pdcd2 rasal2 prkcz txlna pebp1 glg1a
